Organism: Mus musculus
Source: Mouse Genome Informatics, Mammalian Phenotype annotations of single-gene genotypes

Genes whose perturbation gives this phenotype (1):
- Trp63 (transformation related protein 63): Trp63<tm2Brd>/Trp63<tm2Brd> PMID:17079275

Phenotype: absent pubic symphysis
absence of the firm fibrocartilaginous joint in the median plane between the two opposing surfaces of the pubic bones
Identifier: MP:0020823
Parent terms: is a abnormal pubic symphysis morphology
